Relations of Homo sapiens BACH2 in MSigDB transcription factor motif sets, through Pathway Commons

BACH2 controls expression of ABCD1; ABCF3; ABI3; ABTB3; ACADVL; ACP3; ADGRG1; ADRA1A; AKAP1; AKT3; ALDOA; APOBEC1; ARIH1; ASS1; ATF4; BACH1; BAZ2A; BCL9L; BDKRB1; BLMH; BMP2; BRD2; C1orf220; CA7; CA9.
BACH2 controls expression of CAB39; CALB2; CAMKK1; CAPN12; CAPN6; CAPNS1; CCDC120; CCL27; CDH23; CDK6; CDKN1A; CHMP4B; CHST1; CHST4; CIDEC; CILK1; CIMAP2; CLC; CLDN16; CLIC1; CLRN1; CMAS; COL27A1; COL5A3; COL7A1.
BACH2 controls expression of COQ8B; CPA6; CRACDL; CRYBA2; CSF3; CSMD3; CSRNP1; CTNNAL1; CYTOR; DCLK1; DDIT3; DDX17; DENND1B; DHRS3; DIRAS1; DLG4; DMD; DNAJC5B; DSC2; DTX2; DUSP14; DYNC1H1; DYSF; EDEM1; EEF1A1.
BACH2 controls expression of EFNA1; EIF3J; EIF4E; EIF4G1; ELL; EML3; EN1; ENO1; ENO2; EPHB2; F2RL2; FADS3; FAM180A; FBXO24; FGF11; FOXA1; GABARAPL1; GADD45A; GADD45B; GAPDH; GDNF; GFAP; GFI1; GKN1; GNGT2.
BACH2 controls expression of GPAT3; GPR3; GPX1; GRIA1; HBEGF; HDAC3; HIVEP3; HOXB6; HS3ST2; HS3ST3B1; HSPB8; IL11; ITGB4; ITPKC; KBTBD8; KCNA2; KDM3A; KRT16; KTN1; LAMA3; LAMC2; LDB3; LINC02694; LINC03042; LMNA.
BACH2 controls expression of LPCAT3; LPP; LRCH4; LRRC15; LRRC8E; LRRN3; LUC7L; LY6G6C; MAMDC2; MAP3K6; MAPRE3; MEPCE; MIDEAS; MKRN4P; MMP1; MMP19; MMP7; MMP9; MNT; MPV17; MYB; MYH14; NCDN; NCS1; NDEL1.
BACH2 controls expression of NDRG2; NLK; NOL10; NR0B2; NR1D1; NR4A1; NTN4; NUAK1; NUP155; OR2F1; P2RX6; PACSIN3; PADI3; PADI4; PCDH17; PCSK1; PEA15; PHLDA2; PIM1; PKN3; PLEC; PLEKHH3; POLR3E; PPP1R9B; PPP2CA.
BACH2 controls expression of PRDM1; PRKAR2A; PROK2; PRSS36; PRX; PSMD11; PSMD4; PSME4; PTH2; PTPRN; PVALB; RAB30; RAB34; RAB3D; RASD1; RELL2; RGS2; RHOC; RIMS1; RIN1; RIT1; RNF10; RNF144B; RNF182; RNF34.
BACH2 controls expression of ROM1; RPL23A; RPLP0; RPS20; RTL9; RTN4; RUNDC3A; S100A2; S1PR2; SAMD12; SCOC; SCRN1; SEC24D; SERTAD1; SFN; SFTPC; SGIP1; SGK1; SHC3; SLC16A6; SLC26A1; SLC26A9; SLC39A13; SLC41A1; SLC4A11.
BACH2 controls expression of SLC6A5; SLC9A8; SMARCD1; SMS; SNCB; SPATS2; SPTA1; STAT5B; STMN2; STRADB; SYNPO; SYP; SYT2; TAF15; TAGLN2; TENT5B; TFE3; TFIP11; TIAL1; TINAGL1; TMCC1; TNKS2; TNRC6A; TNXB; TRAK2.
BACH2 controls expression of TRIB1; TRIM9; TRPV3; TUBA1C; TUBB4A; TXLNG; UBE2E3; UBQLN1; UCN2; USP14; USP3; VASP; VDR; XPOT; YPEL5; ZBTB43; ZCWPW1; ZNF23.
BACH2 has its expression controlled by CDC5L; CDX2; FOXF2; LEF1; MAX; MAZ; MEIS1; MYC; NF1; PAX4; PDX1; POU2F1; REPIN1; SP1; STAT5B; VSX1.